Organism: Mus musculus
Source: Gene Ontology annotations
Aspect: molecular function
Evidence codes: IBA biological aspect of ancestor; IDA direct assay; IEA electronic annotation; ISO sequence orthology

Genes annotated directly (1):
- Atat1: enables, IDA PMID:20829795; IEA; ISO; IBA

GO term: tubulin N-acetyltransferase activity
Catalysis of the reaction: acetyl-CoA + (alpha-tubulin) L-lysine = CoA + (alpha-tubulin) N6-acetyl-L-lysine. In most organisms it acetylates L-lysine at position 40 of alpha- tubulin.
Identifier: GO:0019799
Parent terms: is a protein-lysine-acetyltransferase activity
